Organism: Dictyostelium discoideum
Source: Gene Ontology annotations
Aspect: molecular function
Evidence codes: IEA electronic annotation; ISS sequence or structural similarity

Genes annotated directly (1):
- rpa2: enables, ISS; IEA

Genes annotated directly: enables, IEA (5):
- rpa1
- rpc1
- rpb2
- rpc2
- rpb1

Further genes annotated to more specific terms (28):
rpmA rpc9 rpb6 rpc19 rpc25-1 rrpB rpc11 rpb3 rpa43 rpb7 rpb11 rpb12 rpa5 rpa49 DDB_G0285853 rpc25-2 rpc4 rpb8 rrpC rpb4 DDB_G0288209 rpb9 rrpA rpb5 rpa12
rpc34 rpb10 rpc5

GO term: 5'-3' RNA polymerase activity
Catalysis of the reaction: nucleoside triphosphate + RNA(n) = diphosphate + RNA(n+1); the synthesis of RNA from ribonucleotide triphosphates in the presence of a nucleic acid template, via extension of the 3'-end.
Identifier: GO:0034062
Parent terms: is a RNA polymerase activity
Child terms with annotated genes: DNA-directed RNA polymerase activity (31); RNA-directed RNA polymerase activity (3)
